GeneRIF Biological Term Annotations
Organism: Homo sapiens
Source: Harmonizome
Statements describing functions of genes distilled from biomedical publications

acdl: BACE1, GGA1, GGA2, GGA3
asthmalike: IL13, IL4, TSLP
frp: DIP2A, DKK1, FSTL1, GREM1, SFRP1, TLR4
eno2: ENO1, ENO2
  enolase 2 (gamma, neuronal). This gene encodes one of the three enolase isoenzymes found in mammals. This isoenzyme, a homodimer, is found in mature neurons and cells of neuronal origin. A switch from alpha enolase to gamma enolase occurs in neural tissue during development in rats and primates. [provided by RefSeq, Jul 2008] (NCBI Entrez Gene Database, 2026)
hasc: AFP, RBL1, RBL2
hfob: CCL2, PRL, PTHLH, TNFSF11
meprinmediated: MMP3, MMP9
geneencoded: PLSCR1, SST
ampar: CACNG2, GRIA1, GRIA2, SOD1, SYNPO, WWC1
typelike: NIN, ZFP36L1
nbds: ABCB1, ABCC1, CFTR
gliosarcomas: BRAF, IDH1, KIT, MGMT, PDGFRA
maintenancefailure: S100A8, S100A9
demolition: CASP3, GZMB, VWF
prlinduced: JAK2, NCK1, PAK1, PPIA, PRL, PRLR
gabpbeta: BRAF, GABPB1, HPSE, NRF1
mcaf1mediated: ATF7IP, MBD1
amphetamineinduced: SLC6A3, STXBP1
hcdependent: DKK1, GJA1
ablevoked: ABI1, ABL1, WASF2
l997f: CFTR, SPINK1
timp4cd63: CD63, TIMP4
prefibrils: SAR1A, TRAPPC2
highfidelity: PARP1, POLI, POLQ, TERT, XRCC6
gcderived: ACSF3, CBFA2T3, GCSAM, LMO2
bmp2mediated: BMP2, RUNX2, SNAI1
mrnatargeting: ILF3, MIR181A1, MIR193A, MIR193B, PLAU
ddrs: DDR1, DDR2, E2F1
rangtpstimulated: NUP153, RAN, SPI1
endotheliumbased: FEV, MAPK1
